Organism: Mus musculus
Source: Gene Ontology annotations
Aspect: biological process
Evidence codes: IEA electronic annotation

Complexes and other annotated entities (1):
- S100A9 complex: involved in, IEA

Further genes annotated to more specific terms (25):
Pla2g12b, Pla2g1b, Nmb, Kiss1r, Anxa1, Proca1, Pla2g10, Drd2, Ace, Drd3, Pla2g12a, Oc90, Drd4, Lhcgr, Pnpla8, Pla2g4a, Nmur2, Bdkrb2, Pla2g3, Pla2g4f, Pla2g2d, Pla2g2e, Pla2g2f, Pla2g5, Pla2g2c

GO term: arachidonate transport
The directed movement of an arachidonate into, out of or within a cell, or between cells, by means of some agent such as a transporter or pore.
Identifier: GO:1903963
Synonyms: arachidonic acid transport
Parent terms: is a long-chain fatty acid transport; is a icosanoid transport
Child terms with annotated genes: arachidonate secretion (25)
